MPO Gene-Phenotype Associations
Organism: Mus musculus (genes given as human orthologs)
Source: Harmonizome
observed phenotypes of transgenic mice collected from mouse phenotyping studies

## abnormal hippocampus granule cell morphology
any structural anomaly of the small neurons of the hippocampal granule cell layer (Mammalian Phenotype Ontology, MP_0009938)
Genes: CDK5R1, NEUROD1

## increased hematopoietic stem cell proliferation
increase in the expansion rate of a hematopoietic stem cell population by cell division (Mammalian Phenotype Ontology, MP_0011902)
Genes: RPL27A, SPI1

## large penis
enlarged size of the organ of copulation and urination in the male (Mammalian Phenotype Ontology, MP_0003599)
Genes: INHBA

## absent male inguinal canal
absence of the passage in the lower abdominal wall through which the spermatic cord, nerves and vessels normally pass from the pelvic cavity to the scrotum (Mammalian Phenotype Ontology, MP_0009213)
Genes: HOXA10

## increased enterocyte cell number
greater than expected number of the epithelial cells that have an apical plasma membrane folded into microvilli to provide ample surface for the absorption of nutrients from the intestinal lumen (Mammalian Phenotype Ontology, MP_0000328)
Genes: NKX2-3, SAV1

## increased number of heinz bodies
presence of intracellular inclusions usually attached to the red blood cell membrane, resulting from oxidative injury to and precipitation of hemoglobin in red blood cells (Mammalian Phenotype Ontology, MP_0011171)
Genes: AHSP, EIF2AK1, MIR144, MIR451A, PRDX2

## increased cardiac output
greater than normal blood volume pumped by each ventricle per minute (Mammalian Phenotype Ontology, MP_0003394)
Genes: APOE, ELN, GIPC1, KLF3, MLYCD, RAF1

## abnormal prevertebral ganglion morphology
any structural anomaly of the sympathetic ganglia located in front of the vertebral column and are associated with the major branches of the abdominal aorta; these include the celiac, aorticorenal, superior and inferior mesenteric ganglia (Mammalian Phenotype Ontology, MP_0008316)
Genes: ERBB3, NF1, RET

## decreased circulating unsaturated transferrin level
reduction in the concentration of transferrin that is not saturated (bound) with iron; this represents the reserve capacity of transferrin and is often measured by the Unsaturated Iron Binding Capacity (UIBC) test (Mammalian Phenotype Ontology, MP_0011897)
Genes: CCKBR, SLC40A1

## enlarged tail bud
increased size or area of the primordial region of the embryo that arises to form the tail of the adult (Mammalian Phenotype Ontology, MP_0003401)
Genes: BRCA1, MSGN1, TBX6

## decreased mean platelet volume
Average platelet volume below the lower limit of the normal reference interval. (Human Phenotype Ontology, HP_0005537)
Genes: ADD1, GPR107, JAK1, SLC25A21, SYT1, ZNF182

## abnormal epaxial muscle morphology
any structural anomaly of the muscles derived from the medial myotome; includes the intrinsic back muscles (Mammalian Phenotype Ontology, MP_0004248)
Genes: PTRH2, SIX1

## increased transitional stage t1 b cell number
greater number of a type of transitional stage B cell that migrates from the bone marrow into the peripheral circulation, and finally to the spleen; this cell type has the phenotype surface IgM-positive, surface IgD-negative, CD21-negative, CD23-negative, and CD62L-negative (Mammalian Phenotype Ontology, MP_0009922)
Genes: AKAP13, CD79A, EPS15, PTPN22

## absent pancreatic islets
absence of the clusters of hormone-producing cells that are scattered throughout the pancreas (Mammalian Phenotype Ontology, MP_0009173)
Genes: CYS1, NEUROD1, NEUROG3, PBX1

## decreased glutathione level
reduction in the amount of a tripeptide compound consisting of glutamic acid attached via its side chain to the N-terminus of cysteinylglycine (Mammalian Phenotype Ontology, MP_0012604)
Genes: PON3

## short umbilical cord
Decreased length of the umbilical cord. (Human Phenotype Ontology, HP_0001196)
Genes: VANGL2

## abnormal neural tube mantle layer morphology
any structural anomaly of the layer of glia and differentiating neurons that will form the gray matter of the spinal cord; this lies between the ventricular and marginal layers and includes the basal and alar plates (Mammalian Phenotype Ontology, MP_0009690)
Genes: FOXG1

## bulbourethral gland hypoplasia
underdevelopment or reduced size, usually due to a reduced cell number, of the bulbourethral gland (Mammalian Phenotype Ontology, MP_0000671)
Genes: NKX3-1

## increased granulosa cell tumor incidence
greater than the expected number of neoplasms derived from somatic cells of the sex cord in the ovary a given population in a given time period (Mammalian Phenotype Ontology, MP_0012411)
Genes: ATAD5, HELQ

## increased heart right ventricle weight
greater than average weight of the right ventricle compared to the average (Mammalian Phenotype Ontology, MP_0003913)
Genes: EPO, HMOX1, NDUFS6, VEGFB

## absent mammary gland
absence of the specialized accessory gland of the skin of mammals that secretes milk (Mammalian Phenotype Ontology, MP_0000629)
Genes: FGFR2, HR, LEF1, NRG3, TBX3, TP63

## decreased aorta wall thickness
decreased depth of the part of the aorta that encloses the luminal space (Mammalian Phenotype Ontology, MP_0010997)
Genes: ELN, HEY2, LOX

## l5 dorsal root ganglion hypertrophy
increased bulk size of L5 spinal ganglion (Mammalian Phenotype Ontology, MP_0001023)
Genes: DOCK3

## abnormal lymph node t cell domain morphology
any structural anomaly of the paracortex and interfollicular cortex of the lymph node in which T lymphocytes home to survey dendritic cells; T lymphocytes proliferate in the paracortex and enlarge it but do not produce structures analogous to germinal centers (Mammalian Phenotype Ontology, MP_0002347)
Genes: CCR7, CD4, CEBPB, FOXN1, FOXP3

## absent vas deferens
Aplasia (congenital absence) of the vas deferens. (Human Phenotype Ontology, HP_0012873)
Genes: AR, EMX2, LAMC1, PAX2, WNT9B

## abnormal aorta endothelium morphology
any structural anomaly of the thin layer of flat cells that line the aorta and form a barrier between circulating blood in the lumen and the rest of the vessel wall (Mammalian Phenotype Ontology, MP_0009864)
Genes: S1PR1

## decreased cellular sensitivity to methylmethanesulfonate
reduced incidence of cell death following exposure to methylmethanesulfonate (Mammalian Phenotype Ontology, MP_0008405)
Genes: RAD51D

## abnormal distal visceral endoderm morphology
any structural anomaly of the precursors of the anterior visceral endoderm that arises at the distal tip of the embryo (Mammalian Phenotype Ontology, MP_0010126)
Genes: ACVR1B, BPTF

## increased colon tumor incidence
greater than the expected number of neoplasms in the colon, usually in the form of a distinct mass, in a specific population in a given time period (Mammalian Phenotype Ontology, MP_0012436)
Genes: CDX2, SGO1

## abnormal tooth root development
aberrant or incomplete formation of the part of a tooth that is implanted in the gum; the root is normally located below the neck of the tooth, covered by cementum rather than enamel, and attached by the periodontal ligament to the alveolar bone (Mammalian Phenotype Ontology, MP_0011165)
Genes: CSF1, FAM20C, NFIC, RPS6KA3

